Pathway: tRNA splicing II
Species: Homo sapiens
Database: Biocyc, Enrichment Map gene sets
Identifier: PWY-7803

Genes (10):
DDX1, RTCB, RTRAF, TSEN15, TSEN2, TSEN34, TSEN54, TSLIG1, TSLIG2, TSLIG3B
